Organism: Homo sapiens
Source: DSigDB
Evidence: kinase inhibitor profiling, Roche panel

Targets (1):
- MAPK8 (mitogen-activated protein kinase 8): Ki 7.94328 nM

Compound: Kinome_3017
